Organism: Saccharomyces cerevisiae S288C
Source: Saccharomyces Genome Database phenotype annotations (part 7 of 7)

Genes whose perturbation gives this phenotype, continued:
- YCR087C-A: null, homozygous diploid, systematic mutation set, pooled mutants subject to three cycles of growth to post-dia, 2-fold or greater decreased survival after the treatment PMID:20963216
- BUD19: null, homozygous diploid, systematic mutation set, mutant displays greatly reduced growth in rich medium after exposure to air-drying stress for one da PMID:18224659
- CIT1: null, homozygous diploid, systematic mutation set, pooled mutants subject to three cycles of growth to post-dia, 2-fold or greater decreased survival after the treatment PMID:20963216
- BRR1: null, homozygous diploid, systematic mutation set, mutant displays greatly reduced growth in rich medium after exposure to air-drying stress for one da PMID:18224659
- MRPL16: null, systematic mutation set, less than 10% viability after dehydration stress PMID:22181064
- QCR6: null, homozygous diploid, systematic mutation set, pooled mutants subject to three cycles of growth to post-dia, 2-fold or greater decreased survival after the treatment PMID:20963216
- PHO90 (SPX domain-containing inorganic phosphate transporter): null, homozygous diploid, systematic mutation set, pooled mutants subject to three cycles of growth to post-dia, 2-fold or greater decreased survival after the treatment PMID:20963216
- YGR219W: null, homozygous diploid, systematic mutation set, mutant displays greatly reduced growth in rich medium after exposure to air-drying stress for one da PMID:18224659
- ERG24 (delta(14)-sterol reductase): null, homozygous diploid, systematic mutation set, mutant displays greatly reduced growth in rich medium after exposure to air-drying stress for one da PMID:18224659; null, systematic mutation set, less than 10% viability after dehydration stress PMID:22181064
- YOR277C: null, homozygous diploid, systematic mutation set, pooled mutants subject to three cycles of growth to post-dia, 2-fold or greater decreased survival after the treatment PMID:20963216
- MRPS9: null, systematic mutation set, less than 10% viability after dehydration stress PMID:22181064
- SGF73: null, homozygous diploid, systematic mutation set, mutant displays greatly reduced growth in rich medium after exposure to air-drying stress for one da PMID:18224659
- RMD1: null, homozygous diploid, systematic mutation set, pooled mutants subject to three cycles of growth to post-dia, 2-fold or greater decreased survival after the treatment PMID:20963216
- MRPL9: null, homozygous diploid, systematic mutation set, mutant displays greatly reduced growth in rich medium after exposure to air-drying stress for one da PMID:18224659; null, homozygous diploid, systematic mutation set, pooled mutants subject to three cycles of growth to post-dia, 2-fold or greater decreased survival after the treatment PMID:20963216
- PET20: null, homozygous diploid, systematic mutation set, pooled mutants subject to three cycles of growth to post-dia, 2-fold or greater decreased survival after the treatment PMID:20963216
- SNF4: null, homozygous diploid, systematic mutation set, mutant displays greatly reduced growth in rich medium after exposure to air-drying stress for one da PMID:18224659
- YFL015C: null, homozygous diploid, systematic mutation set, pooled mutants subject to three cycles of growth to post-dia, 2-fold or greater decreased survival after the treatment PMID:20963216
- PTC6: null, homozygous diploid, systematic mutation set, pooled mutants subject to three cycles of growth to post-dia, 2-fold or greater decreased survival after the treatment PMID:20963216
- MED1: null, homozygous diploid, systematic mutation set, pooled mutants subject to three cycles of growth to post-dia, 2-fold or greater decreased survival after the treatment PMID:20963216
- ERV25: null, homozygous diploid, systematic mutation set, pooled mutants subject to three cycles of growth to post-dia, 2-fold or greater decreased survival after the treatment PMID:20963216
- ERG6: null, homozygous diploid, systematic mutation set, mutant displays greatly reduced growth in rich medium after exposure to air-drying stress for one da PMID:18224659
- ACO1: null, homozygous diploid, systematic mutation set, pooled mutants subject to three cycles of growth to post-dia, 2-fold or greater decreased survival after the treatment PMID:20963216
- YML090W: null, homozygous diploid, systematic mutation set, pooled mutants subject to three cycles of growth to post-dia, 2-fold or greater decreased survival after the treatment PMID:20963216
- YCR050C: null, homozygous diploid, systematic mutation set, pooled mutants subject to three cycles of growth to post-dia, 2-fold or greater decreased survival after the treatment PMID:20963216; null, systematic mutation set, less than 10% viability after dehydration stress PMID:22181064
- SWC3: null, homozygous diploid, systematic mutation set, mutant displays greatly reduced growth in rich medium after exposure to air-drying stress for one da PMID:18224659
- ESC2: null, homozygous diploid, systematic mutation set, pooled mutants subject to three cycles of growth to post-dia, 2-fold or greater decreased survival after the treatment PMID:20963216
- RAD23: null, homozygous diploid, systematic mutation set, pooled mutants subject to three cycles of growth to post-dia, 2-fold or greater decreased survival after the treatment PMID:20963216
- RAM1: null, homozygous diploid, systematic mutation set, mutant displays greatly reduced growth in rich medium after exposure to air-drying stress for one da PMID:18224659
- KGD1: null, homozygous diploid, systematic mutation set, mutant displays greatly reduced growth in rich medium after exposure to air-drying stress for one da PMID:18224659
- PMR1: null, homozygous diploid, systematic mutation set, mutant displays greatly reduced growth in rich medium after exposure to air-drying stress for one da PMID:18224659
- MSN5: null, homozygous diploid, systematic mutation set, pooled mutants subject to three cycles of growth to post-dia, 2-fold or greater decreased survival after the treatment PMID:20963216
- YER084W: null, homozygous diploid, systematic mutation set, pooled mutants subject to three cycles of growth to post-dia, 2-fold or greater decreased survival after the treatment PMID:20963216
- SIT4: null, homozygous diploid, systematic mutation set, mutant displays greatly reduced growth in rich medium after exposure to air-drying stress for one da PMID:18224659
- RTF1: null, homozygous diploid, systematic mutation set, pooled mutants subject to three cycles of growth to post-dia, 2-fold or greater decreased survival after the treatment PMID:20963216
- MSN1 (Msn1p): null, homozygous diploid, systematic mutation set, pooled mutants subject to three cycles of growth to post-dia, 2-fold or greater decreased survival after the treatment PMID:20963216
- POL32: null, homozygous diploid, systematic mutation set, pooled mutants subject to three cycles of growth to post-dia, 2-fold or greater decreased survival after the treatment PMID:20963216
- LOA1 (lysophosphatidic acid acyltransferase LOA1): null, homozygous diploid, systematic mutation set, mutant displays greatly reduced growth in rich medium after exposure to air-drying stress for one da PMID:18224659
- VPS54: null, homozygous diploid, systematic mutation set, mutant displays greatly reduced growth in rich medium after exposure to air-drying stress for one da PMID:18224659
- ATP1: null, homozygous diploid, systematic mutation set, pooled mutants subject to three cycles of growth to post-dia, 2-fold or greater decreased survival after the treatment PMID:20963216
- PEP7: null, homozygous diploid, systematic mutation set, mutant displays greatly reduced growth in rich medium after exposure to air-drying stress for one da PMID:18224659; null, homozygous diploid, systematic mutation set, pooled mutants subject to three cycles of growth to post-dia, 2-fold or greater decreased survival after the treatment PMID:20963216
- PMP3: null, homozygous diploid, systematic mutation set, pooled mutants subject to three cycles of growth to post-dia, 2-fold or greater decreased survival after the treatment PMID:20963216
- COA1: null, homozygous diploid, systematic mutation set, pooled mutants subject to three cycles of growth to post-dia, 2-fold or greater decreased survival after the treatment PMID:20963216
- BUL1: null, homozygous diploid, systematic mutation set, pooled mutants subject to three cycles of growth to post-dia, 2-fold or greater decreased survival after the treatment PMID:20963216
- RPL40A: null, homozygous diploid, systematic mutation set, pooled mutants subject to three cycles of growth to post-dia, 2-fold or greater decreased survival after the treatment PMID:20963216
- YDL172C: null, homozygous diploid, systematic mutation set, mutant displays greatly reduced growth in rich medium after exposure to air-drying stress for one da PMID:18224659; null, homozygous diploid, systematic mutation set, pooled mutants subject to three cycles of growth to post-dia, 2-fold or greater decreased survival after the treatment PMID:20963216
- OPI3: null, classical genetics, mutants grown to post-diauxic phase and then subject to desi, severely affected with 10-34% survival after desiccation PMID:20963216; null, homozygous diploid, systematic mutation set, pooled mutants subject to three cycles of growth to post-dia, 2-fold or greater decreased survival after the treatment PMID:20963216
- LIP2 (lipoyl(octanoyl) transferase LIP2): null, homozygous diploid, systematic mutation set, pooled mutants subject to three cycles of growth to post-dia, 2-fold or greater decreased survival after the treatment PMID:20963216
- HAP5: null, homozygous diploid, systematic mutation set, pooled mutants subject to three cycles of growth to post-dia, 2-fold or greater decreased survival after the treatment PMID:20963216
- DOA4: null, homozygous diploid, systematic mutation set, pooled mutants subject to three cycles of growth to post-dia, 2-fold or greater decreased survival after the treatment PMID:20963216
- YBL100C: null, homozygous diploid, systematic mutation set, pooled mutants subject to three cycles of growth to post-dia, 2-fold or greater decreased survival after the treatment PMID:20963216
- TIM18: null, homozygous diploid, systematic mutation set, pooled mutants subject to three cycles of growth to post-dia, 2-fold or greater decreased survival after the treatment PMID:20963216
- LEA1: null, homozygous diploid, systematic mutation set, mutant displays greatly reduced growth in rich medium after exposure to air-drying stress for one da PMID:18224659
- TOM7 (Tom7p): null, homozygous diploid, systematic mutation set, pooled mutants subject to three cycles of growth to post-dia, 2-fold or greater decreased survival after the treatment PMID:20963216
- RSM22: null, homozygous diploid, systematic mutation set, pooled mutants subject to three cycles of growth to post-dia, 2-fold or greater decreased survival after the treatment PMID:20963216
- RDL2 (thiosulfate sulfurtransferase RDL2): null, homozygous diploid, systematic mutation set, pooled mutants subject to three cycles of growth to post-dia, 2-fold or greater decreased survival after the treatment PMID:20963216
- SSD1: null, homozygous diploid, systematic mutation set, pooled mutants subject to three cycles of growth to post-dia, 2-fold or greater decreased survival after the treatment PMID:20963216
- SUR1: null, homozygous diploid, systematic mutation set, pooled mutants subject to three cycles of growth to post-dia, 2-fold or greater decreased survival after the treatment PMID:20963216
- SHR5: null, homozygous diploid, systematic mutation set, pooled mutants subject to three cycles of growth to post-dia, 2-fold or greater decreased survival after the treatment PMID:20963216
- BCY1: null, classical genetics, mutants grown to post-diauxic phase and then subject to desi, severely affected with 10-34% survival after desiccation PMID:20963216
- RXT3: null, homozygous diploid, systematic mutation set, pooled mutants subject to three cycles of growth to post-dia, 2-fold or greater decreased survival after the treatment PMID:20963216
- SOH1: null, homozygous diploid, systematic mutation set, mutant displays greatly reduced growth in rich medium after exposure to air-drying stress for one da PMID:18224659
- DEF1: null, homozygous diploid, systematic mutation set, mutant displays greatly reduced growth in rich medium after exposure to air-drying stress for one da PMID:18224659
- ATG15: null, homozygous diploid, systematic mutation set, pooled mutants subject to three cycles of growth to post-dia, 2-fold or greater decreased survival after the treatment PMID:20963216; null, systematic mutation set, less than 10% viability after dehydration stress PMID:22181064
- YIL060W (uncharacterized protein): null, homozygous diploid, systematic mutation set, mutant displays greatly reduced growth in rich medium after exposure to air-drying stress for one da PMID:18224659
- RTR1 (RNA polymerase II subunit B1 CTD phosphatase RTR1): null, homozygous diploid, systematic mutation set, pooled mutants subject to three cycles of growth to post-dia, 2-fold or greater decreased survival after the treatment PMID:20963216
- STP1: null, homozygous diploid, systematic mutation set, mutant displays greatly reduced growth in rich medium after exposure to air-drying stress for one da PMID:18224659; null, homozygous diploid, systematic mutation set, pooled mutants subject to three cycles of growth to post-dia, 2-fold or greater decreased survival after the treatment PMID:20963216
- GRR1: null, homozygous diploid, systematic mutation set, mutant displays greatly reduced growth in rich medium after exposure to air-drying stress for one da PMID:18224659
- PET112 (glutamyl-tRNA(Gln) amidotransferase subunit PET112): null, homozygous diploid, systematic mutation set, pooled mutants subject to three cycles of growth to post-dia, 2-fold or greater decreased survival after the treatment PMID:20963216; null, systematic mutation set, less than 10% viability after dehydration stress PMID:22181064
- MSS18: null, homozygous diploid, systematic mutation set, pooled mutants subject to three cycles of growth to post-dia, 2-fold or greater decreased survival after the treatment PMID:20963216
- LSM6: null, homozygous diploid, systematic mutation set, mutant displays greatly reduced growth in rich medium after exposure to air-drying stress for one da PMID:18224659
- SAP155: null, homozygous diploid, systematic mutation set, pooled mutants subject to three cycles of growth to post-dia, 2-fold or greater decreased survival after the treatment PMID:20963216
- NAB6: null, homozygous diploid, systematic mutation set, pooled mutants subject to three cycles of growth to post-dia, 2-fold or greater decreased survival after the treatment PMID:20963216
- SSN2: null, homozygous diploid, systematic mutation set, pooled mutants subject to three cycles of growth to post-dia, 2-fold or greater decreased survival after the treatment PMID:20963216
- VPS29: null, homozygous diploid, systematic mutation set, pooled mutants subject to three cycles of growth to post-dia, 2-fold or greater decreased survival after the treatment PMID:20963216
- DEP1: null, homozygous diploid, systematic mutation set, mutant displays greatly reduced growth in rich medium after exposure to air-drying stress for one da PMID:18224659
- BUD31: null, homozygous diploid, systematic mutation set, pooled mutants subject to three cycles of growth to post-dia, 2-fold or greater decreased survival after the treatment PMID:20963216
- YLR402W: null, homozygous diploid, systematic mutation set, pooled mutants subject to three cycles of growth to post-dia, 2-fold or greater decreased survival after the treatment PMID:20963216
- TRM10 (tRNA (guanine(9)-N(1))-methyltransferase): null, homozygous diploid, systematic mutation set, pooled mutants subject to three cycles of growth to post-dia, 2-fold or greater decreased survival after the treatment PMID:20963216
- AEP3: null, homozygous diploid, systematic mutation set, pooled mutants subject to three cycles of growth to post-dia, 2-fold or greater decreased survival after the treatment PMID:20963216
- RPL15B: null, homozygous diploid, systematic mutation set, pooled mutants subject to three cycles of growth to post-dia, 2-fold or greater decreased survival after the treatment PMID:20963216
- CYC3: null, homozygous diploid, systematic mutation set, pooled mutants subject to three cycles of growth to post-dia, 2-fold or greater decreased survival after the treatment PMID:20963216
- WHI3: null, homozygous diploid, systematic mutation set, pooled mutants subject to three cycles of growth to post-dia, 2-fold or greater decreased survival after the treatment PMID:20963216
- HAP2: null, classical genetics, mutants grown to post-diauxic phase and then subject to desi, severely affected with 10-34% survival after desiccation PMID:20963216; null, homozygous diploid, systematic mutation set, pooled mutants subject to three cycles of growth to post-dia, 2-fold or greater decreased survival after the treatment PMID:20963216
- RPO41: null, systematic mutation set, less than 10% viability after dehydration stress PMID:22181064
- CTF4: null, homozygous diploid, systematic mutation set, mutant displays greatly reduced growth in rich medium after exposure to air-drying stress for one da PMID:18224659
- YDL068W: null, homozygous diploid, systematic mutation set, pooled mutants subject to three cycles of growth to post-dia, 2-fold or greater decreased survival after the treatment PMID:20963216; null, systematic mutation set, less than 10% viability after dehydration stress PMID:22181064
- RRN10: null, systematic mutation set, less than 10% viability after dehydration stress PMID:22181064
- JNM1: null, homozygous diploid, systematic mutation set, pooled mutants subject to three cycles of growth to post-dia, 2-fold or greater decreased survival after the treatment PMID:20963216
- YKR033C: null, systematic mutation set, less than 10% viability after dehydration stress PMID:22181064
- YOR318C: null, systematic mutation set, less than 10% viability after dehydration stress PMID:22181064
- QRI7: null, homozygous diploid, systematic mutation set, pooled mutants subject to three cycles of growth to post-dia, 2-fold or greater decreased survival after the treatment PMID:20963216
- SKN7: null, homozygous diploid, systematic mutation set, pooled mutants subject to three cycles of growth to post-dia, 2-fold or greater decreased survival after the treatment PMID:20963216
- RSM28: null, homozygous diploid, systematic mutation set, pooled mutants subject to three cycles of growth to post-dia, 2-fold or greater decreased survival after the treatment PMID:20963216
- PLC1: null, homozygous diploid, systematic mutation set, mutant displays greatly reduced growth in rich medium after exposure to air-drying stress for one da PMID:18224659
- RTT106: null, homozygous diploid, systematic mutation set, pooled mutants subject to three cycles of growth to post-dia, 2-fold or greater decreased survival after the treatment PMID:20963216
- MEF1: null, homozygous diploid, systematic mutation set, pooled mutants subject to three cycles of growth to post-dia, 2-fold or greater decreased survival after the treatment PMID:20963216
- MSK1: null, systematic mutation set, less than 10% viability after dehydration stress PMID:22181064
- YPR123C: null, homozygous diploid, systematic mutation set, mutant displays greatly reduced growth in rich medium after exposure to air-drying stress for one da PMID:18224659; null, systematic mutation set, less than 10% viability after dehydration stress PMID:22181064
- YML012C-A: null, homozygous diploid, systematic mutation set, mutant displays greatly reduced growth in rich medium after exposure to air-drying stress for one da PMID:18224659
- YHP1: null, homozygous diploid, systematic mutation set, pooled mutants subject to three cycles of growth to post-dia, 2-fold or greater decreased survival after the treatment PMID:20963216
- TDH1: null, homozygous diploid, systematic mutation set, pooled mutants subject to three cycles of growth to post-dia, 2-fold or greater decreased survival after the treatment PMID:20963216
- BUD28: null, homozygous diploid, systematic mutation set, mutant displays greatly reduced growth in rich medium after exposure to air-drying stress for one da PMID:18224659
- BEM4: null, homozygous diploid, systematic mutation set, pooled mutants subject to three cycles of growth to post-dia, 2-fold or greater decreased survival after the treatment PMID:20963216
- THP1: null, homozygous diploid, systematic mutation set, pooled mutants subject to three cycles of growth to post-dia, 2-fold or greater decreased survival after the treatment PMID:20963216
- FYV4: null, homozygous diploid, systematic mutation set, mutant displays greatly reduced growth in rich medium after exposure to air-drying stress for one da PMID:18224659
- YLR235C: null, homozygous diploid, systematic mutation set, mutant displays greatly reduced growth in rich medium after exposure to air-drying stress for one da PMID:18224659
- RPL6A: null, homozygous diploid, systematic mutation set, mutant displays greatly reduced growth in rich medium after exposure to air-drying stress for one da PMID:18224659; null, homozygous diploid, systematic mutation set, pooled mutants subject to three cycles of growth to post-dia, 2-fold or greater decreased survival after the treatment PMID:20963216
- COX10 (protoheme IX farnesyltransferase): null, homozygous diploid, systematic mutation set, pooled mutants subject to three cycles of growth to post-dia, 2-fold or greater decreased survival after the treatment PMID:20963216
- YEL045C: null, homozygous diploid, systematic mutation set, mutant displays greatly reduced growth in rich medium after exposure to air-drying stress for one da PMID:18224659
- CBT1: null, homozygous diploid, systematic mutation set, pooled mutants subject to three cycles of growth to post-dia, 2-fold or greater decreased survival after the treatment PMID:20963216
- EMI1: null, homozygous diploid, systematic mutation set, mutant displays greatly reduced growth in rich medium after exposure to air-drying stress for one da PMID:18224659; null, homozygous diploid, systematic mutation set, pooled mutants subject to three cycles of growth to post-dia, 2-fold or greater decreased survival after the treatment PMID:20963216
- COG5 (Golgi transport complex subunit COG5): null, homozygous diploid, systematic mutation set, pooled mutants subject to three cycles of growth to post-dia, 2-fold or greater decreased survival after the treatment PMID:20963216
- SRB5: null, homozygous diploid, systematic mutation set, mutant displays greatly reduced growth in rich medium after exposure to air-drying stress for one da PMID:18224659
- MLH1: null, homozygous diploid, systematic mutation set, pooled mutants subject to three cycles of growth to post-dia, 2-fold or greater decreased survival after the treatment PMID:20963216
- PET123: null, homozygous diploid, systematic mutation set, pooled mutants subject to three cycles of growth to post-dia, 2-fold or greater decreased survival after the treatment PMID:20963216; null, systematic mutation set, less than 10% viability after dehydration stress PMID:22181064
- LDB16: null, homozygous diploid, systematic mutation set, pooled mutants subject to three cycles of growth to post-dia, 2-fold or greater decreased survival after the treatment PMID:20963216
- CMC1: null, homozygous diploid, systematic mutation set, pooled mutants subject to three cycles of growth to post-dia, 2-fold or greater decreased survival after the treatment PMID:20963216
- VMA21 (Vma21p): null, homozygous diploid, systematic mutation set, mutant displays greatly reduced growth in rich medium after exposure to air-drying stress for one da PMID:18224659
- API2: null, homozygous diploid, systematic mutation set, pooled mutants subject to three cycles of growth to post-dia, 2-fold or greater decreased survival after the treatment PMID:20963216
- MIR1: null, classical genetics, mutants grown to post-diauxic phase and then subject to desi, severely affected with 10-34% survival after desiccation PMID:20963216; null, homozygous diploid, systematic mutation set, pooled mutants subject to three cycles of growth to post-dia, 2-fold or greater decreased survival after the treatment PMID:20963216
- ULS1: null, homozygous diploid, systematic mutation set, pooled mutants subject to three cycles of growth to post-dia, 2-fold or greater decreased survival after the treatment PMID:20963216
- MRPS12: null, homozygous diploid, systematic mutation set, pooled mutants subject to three cycles of growth to post-dia, 2-fold or greater decreased survival after the treatment PMID:20963216; null, systematic mutation set, less than 10% viability after dehydration stress PMID:22181064
- RTT101: null, homozygous diploid, systematic mutation set, pooled mutants subject to three cycles of growth to post-dia, 2-fold or greater decreased survival after the treatment PMID:20963216
- SOD1: null, classical genetics, mutants grown to post-diauxic phase and then subject to desi, moderately affected with 35-60% survival after desiccation PMID:20963216
- RPL8A: null, homozygous diploid, systematic mutation set, pooled mutants subject to three cycles of growth to post-dia, 2-fold or greater decreased survival after the treatment PMID:20963216
- RIB1: null, systematic mutation set, less than 10% viability after dehydration stress PMID:22181064
- PAF1: null, homozygous diploid, systematic mutation set, mutant displays greatly reduced growth in rich medium after exposure to air-drying stress for one da PMID:18224659
- RNR1: null, homozygous diploid, systematic mutation set, mutant displays greatly reduced growth in rich medium after exposure to air-drying stress for one da PMID:18224659
- ATG16 (Atg16p): null, homozygous diploid, systematic mutation set, pooled mutants subject to three cycles of growth to post-dia, 2-fold or greater decreased survival after the treatment PMID:20963216
- CRN1: null, systematic mutation set, less than 10% viability after dehydration stress PMID:22181064
- VMA16: null, homozygous diploid, systematic mutation set, mutant displays greatly reduced growth in rich medium after exposure to air-drying stress for one da PMID:18224659
- CIN8: null, homozygous diploid, systematic mutation set, mutant displays greatly reduced growth in rich medium after exposure to air-drying stress for one da PMID:18224659
- SPF1: null, homozygous diploid, systematic mutation set, mutant displays greatly reduced growth in rich medium after exposure to air-drying stress for one da PMID:18224659; null, homozygous diploid, systematic mutation set, pooled mutants subject to three cycles of growth to post-dia, 2-fold or greater decreased survival after the treatment PMID:20963216
- YPT31: null, homozygous diploid, systematic mutation set, pooled mutants subject to three cycles of growth to post-dia, 2-fold or greater decreased survival after the treatment PMID:20963216
- TGL4: null, systematic mutation set, less than 10% viability after dehydration stress PMID:22181064
- RIP1: null, homozygous diploid, systematic mutation set, pooled mutants subject to three cycles of growth to post-dia, 2-fold or greater decreased survival after the treatment PMID:20963216; null, systematic mutation set, less than 10% viability after dehydration stress PMID:22181064

Further genes annotated to more specific terms (1):
TRK2

Phenotype: desiccation resistance: decreased
The level of resistance to air-drying or desiccation stress.
Child terms with annotated genes: desiccation resistance: decreased (sirolimus) (1); desiccation resistance: decreased (potassium chloride) (1)
